Gene list: MP_SHORT_PROESTRUS
Species: Mus musculus
Database: MSigDB 2026.2.Mm, Mammalian Phenotype Ontology
Description: decrease in the length of the proestrous phase of the estrous cycle in female animals
Exact source: MP:0009015

Members (7):
Gabbr1 Bmi1 Abhd2 Nr2c2 Gnrh1 Clock Six6
